Organism: Danio rerio
Source: Alliance of Genome Resources curated wild-type expression
Aspect: zebrafish anatomy

Genes expressed here (21):
- cadm1a (cell adhesion molecule 1a): (Adult, RNA in situ) PMID:18095341
- cadm2a (cell adhesion molecule 2a): (Adult, RNA in situ) PMID:18095341
- cadm2b (cell adhesion molecule 2b): (Adult, RNA in situ) PMID:18095341
- cadm4 (cell adhesion molecule 4): (Adult, RNA in situ) PMID:18095341
- ccl25a (C-C motif chemokine ligand 25a): (Adult, RNA in situ) PMID:22842207
- cyp19a1b (cytochrome P450 family 19 subfamily A member 1b): (Adult, RNA in situ) PMID:15474538
- dusp6 (dual specificity phosphatase 6): (Adult, RNA in situ) PMID:21957242
- gfra1a (gdnf family receptor alpha 1a): (Adult, RNA in situ) PMID:20572899
- gnaq (G protein subunit alpha q): (Adult, immunohistochemistry) PMID:36437928
- hrh3 (histamine receptor H3): (Adult, RNA in situ) PMID:32743878
- hsd11b2 (hydroxysteroid 11-beta dehydrogenase 2): (Adult, RNA in situ) PMID:23042946
- id2a (inhibitor of DNA binding 2a): (Adult, RNA in situ) PMID:26107416
- id3 (inhibitor of DNA binding 3): (Adult, RNA in situ) PMID:26107416
- id4 (inhibitor of DNA binding 4): (Adult, RNA in situ) PMID:26107416
- lrrtm4l1 (leucine rich repeat transmembrane neuronal 4 like 1): (Adult, RNA in situ) PMID:40183503
- oprd1a (opioid receptor, delta 1a): (Larval:Day 5, immunohistochemistry) PMID:29301275
- oprd1b (opioid receptor, delta 1b): (Larval:Day 5, immunohistochemistry) PMID:29301275
- oprm1 (opioid receptor, mu 1): (Larval:Day 5, immunohistochemistry) PMID:29301275
- pou3f3b (POU class 3 homeobox 3b): (Adult, RNA in situ) PMID:1417821
- pth4 (parathyroid hormone 4): (Larval:Protruding-mouth, RNA in situ) PMID:28148780
- zbtb18 (zinc finger and BTB domain containing 18): (Adult, RNA in situ) PMID:26107416

Further genes annotated to more specific terms (35):
- adcyap1b (adenylate cyclase activating polypeptide 1b)
- cadm3 (cell adhesion molecule 3)
- creb1a (cAMP responsive element binding protein 1a)
- dre-mir-153a (microRNA 153a)
- dre-mir-221 (microRNA 221)
- dre-mir-222 (microRNA 222)
- fosab (Fos proto-oncogene, AP-1 transcription factor subunit b)
- gad1b (glutamate decarboxylase 1b)
- grm1a (glutamate metabotropic receptor 1a)
- grm5a (glutamate metabotropic receptor 5a)
- grm5b (glutamate metabotropic receptor 5b)
- grm7p
- grm8a (glutamate metabotropic receptor 8a)
- grm8b (glutamate metabotropic receptor 8b)
- hcn2b (hyperpolarization activated cyclic nucleotide gated potassium and sodium channel 2b)
- htr1aa (5-hydroxytryptamine receptor 1A a)
- htr1d (5-hydroxytryptamine receptor 1D)
- kiss1ra (KISS1 receptor a)
- maoa (monoamine oxidase a)
- mtbl (metallothionein-B-like)
- mtnr1ba (melatonin receptor type 1Ba)
- nr1h3 (nuclear receptor subfamily 1, group H, member 3)
- or30bu1 (odorant receptor, family 30, subfamily BU, member 1)
- pgr (progesterone receptor)
- pin1 (peptidylprolyl cis/trans isomerase, NIMA-interacting 1)
- pink1 (PTEN induced kinase 1)
- prkcab (protein kinase C, alpha, b)
- prkcbb (protein kinase C, beta b)
- prkcg (protein kinase C, gamma)
- prom1a (prominin 1a)
- septin3 (septin 3)
- septin5a (septin 5a)
- septin5b (septin 5b)
- septin8a (septin 8a)
- setd5 (SET domain containing 5)

Structure: inferior lobe
Multi-tissue structure that is a paired nucleus located in the lateral expansion of the dorsal hypothalamic zone.
Identifier: ZFA:0000165
Synonyms: inferior lobe of hypothalamus; inferior lobes; lateral lobe of hypothalamus; lobus inferior hypothalami
Parent terms: is a anatomical entity; is a multi-tissue structure; part of dorsal hypothalamic zone
Child terms with annotated genes: diffuse nucleus inferior lobe (35); central nucleus inferior lobe (12)
